GO term: hexosyltransferase activity
Species: Candidozyma auris
Database: Gene Ontology annotations
Description: Catalysis of the transfer of a hexosyl group from one compound (donor) to another (acceptor).
Identifier: GO:0016758
Synonyms: transferase activity, transferring hexosyl groups
Parent terms: is a glycosyltransferase activity
Child terms with annotated genes: mannosyltransferase activity (29); 4-alpha-glucanotransferase activity (1); oligosaccharyl transferase activity (5); 1,4-alpha-oligoglucan phosphorylase activity (3); acetylglucosaminyltransferase activity (7); glucosyltransferase activity (6)
Aspect: molecular function
Evidence codes: IEA electronic annotation

Genes annotated directly: enables, IEA (15):
- CJI97_000679
- CJI97_004213
- CJI97_003533
- CJI97_003441
- CJI97_000982
- B9J08_000900
- CJI97_000400
- CJI97_002760
- CJI97_002454
- CJI97_000373
- CJI97_000918
- CJI97_001207
- CJI97_003951
- B9J08_000678
- B9J08_002707

Further genes annotated to more specific terms (50):
- CJI97_001390
- B9J08_002123
- CJI97_005162
- B9J08_001908
- B9J08_000400
- CJI97_003767
- B9J08_003016
- CJI97_003195
- CJI97_001045
- CJI97_003351
- B9J08_001228
- B9J08_001397
- B9J08_002074
- CJI97_002265
- B9J08_001216
- CJI97_005404
- CJI97_003275
- CJI97_002109
- B9J08_001916
- B9J08_002874
- CJI97_000408
- B9J08_000681
- B9J08_003366
- CJI97_002357
- B9J08_002856
- B9J08_002879
- CJI97_003164
- FKS2
- CJI97_000682
- CJI97_003519
- CJI97_001378
- CJI97_002188
- B9J08_000148
- CJI97_002346
- CJI97_000153
- CJI97_002569
- B9J08_003276
- CJI97_001040
- CJI97_002935
- CJI97_000750
- CJI97_002912
- CJI97_005388
- B9J08_003692
- B9J08_003091
- CJI97_001955
- CJI97_000983
- B9J08_001907
- B9J08_000132
- CJI97_002568
- B9J08_003051
